microRNA set: Metabolic reprogramming in colon cancer
Species: Homo sapiens
Database: miEAA, miRPathDB WikiPathways mature

microRNAs (26):
- hsa-miR-149-5p
- hsa-miR-7114-5p
- hsa-miR-106b-3p
- hsa-miR-532-5p
- hsa-miR-6740-3p
- hsa-miR-326
- hsa-miR-378a-3p
- hsa-miR-6772-3p
- hsa-miR-4652-5p
- hsa-miR-1260b
- hsa-miR-193b-3p
- hsa-miR-1302
- hsa-miR-935
- hsa-miR-34a-5p
- hsa-miR-22-3p
- hsa-miR-484
- hsa-miR-615-3p
- hsa-miR-331-3p
- hsa-miR-96-5p
- hsa-miR-324-3p
- hsa-miR-3191-3p
- hsa-miR-134-3p
- hsa-miR-125b-5p
- hsa-miR-4298
- hsa-miR-206
- hsa-miR-3144-5p
